Compound: Epothilone D
Species: Homo sapiens
Database: DSigDB
Evidence: text mining of abstracts

Genes named with it (1):
- TUBE1 (tubulin epsilon 1): PMID 24307484, 22127984, 21859949, 23484901, 23670541, 19954175
